# nemaline myopathy 7

Organism: Homo sapiens
Source: GenCC gene-disease validity submissions

Genes (1):
- CFL2 (cofilin 2): moderate (autosomal recessive, Ambry Genetics); definitive (autosomal recessive, ClinGen) PMID:11422377 PMID:17160903; strong (autosomal recessive, Labcorp Genetics (formerly Invitae)) PMID:17160903 PMID:22560515; strong (autosomal recessive, G2P) PMID:17160903

Identifier: MONDO:0012538
